microRNA: hsa-miR-302f
Species: Homo sapiens
Database: DIANA-TarBase v9

Targets supported by PAR-CLIP (141):
AASDHPPT ABCA1 ACVR2B ADNP2 AFF4 AKAP11 ANKRD13C ARHGAP5 ARL4A ASH1L ASXL2 ATG2B AXL BAIAP2L1 BCL11A BLTP1 BMAL2 BRD3 BTAF1 C5orf22 CCDC71L CCND1 CCNE1 CCNT2 CHRM5
CLASP1 CLN8 COG5 CPNE7 CRIM1 DBT DDX6 DSC2 E2F3 E2F7 EDEM1 EIF1B EVI5 FBXL19 FGD4 FMR1 GCNT2 GIGYF1 GLTP GLYR1 GREM1 HAPSTR1 HERC4 HINT3 HNRNPA1
HNRNPM HSPA4 ICA1 IFT57 IGF2BP2 IL11 IPO5 ITPRID2 ITSN2 JDP2 KIAA0825 KLC1 KMT2A LIMA1 LRATD2 MACF1 MAML2 MAP3K1 MARCHF7 MED28 MIB1 MIOS MORF4L1 MYO3A NIF3L1
NSD1 NSF NUCLEOLIN NUFIP2 NUP205 OPA1 OSBPL8 OXSR1 PALS1 PARD6G PELI2 PFAS PFKP PHAX PLAG1 PLK1 PLXND1 POLR2B PRDX6 PRRG1 PTPN12 PTPN13 PTPN14 PTPN4 RAD54L2
RARS1 RCAN3 REPS2 REV1 RNF103 RNF44 SACS SGPL1 SLC4A8 SLC7A1 SMC6 SMG1 SMIM13 SOS1 SRSF1 STXBP5L STYX SYAP1 SYPL1 SYT1 TADA2B TBL1XR1 TCF3 TEAD1 TENT5A
TMEM62 TNRC6C TSC22D2 TUBB UHMK1 USP48 VCF1 WBP1L WDR3 YEATS4 ZBTB33 ZBTB34 ZBTB43 ZC3H12C ZDHHC21 ZSCAN9
